Compound: LAMININ
Species: Homo sapiens
Database: DSigDB
Evidence: text mining of abstracts

Genes named with it (197):
- KDR: PMID 22692231, 23201012, 24652615, 23374253, 23374253, 22840296
- COL4A5: PMID 22958488, 22683419, 23236390, 24866589, 23911822
- LMNB1: PMID 20556798, 21069393, 21876163, 21236492, 21617852, 23723427
- TJP1: PMID 23728800, 24291462, 22787045, 23528847, 22150760, 25077029
- EFEMP2: PMID 21682608, 20132481, 20339857, 20857503, 20857503
- CASP3: PMID 24253203, 20855298, 22253772, 21850243, 21525352, 24314268
- EGF: PMID 22550510, 21552542, 24469709, 21834854, 20731416, 22216399
- VIM (vimentin): PMID 22386805, 21919950, 23595642, 22671283, 21401741, 21412939
- MSC: PMID 22154865, 23508654, 24253203, 21756220, 22901964, 24405888
- LEP (leptin): PMID 23626713, 21919033, 20462894, 21238899, 22573479
- ZMPSTE24: PMID 23359523, 24720740, 21976890, 20679303, 22334167
- CD53 (CD53 molecule): PMID 23691241, 21034821, 22570487, 22169305, 22617826
- ABCG2: PMID 22199247, 21431286, 23441125, 21866211, 21866211, 24560744
- SETD2: PMID 22431918, 19998339, 23029547, 20617879, 22528459, 24885595
- RHO: PMID 19907020, 19965827, 24577241, 23571221, 23154403, 19829017
- CEACAM1: PMID 22664173, 20336745, 22795852, 23007138, 22813212
- KRT13: PMID 21548135, 21427837, 21348871, 20337894, 22632390, 23756710
- KRT5: PMID 24648397, 24648397, 21348871, 20337894, 22632390, 20637030
- SMAD4: PMID 20307265, 22109972, 22209340, 24507685, 20101206
- KRT14 (keratin 14): PMID 23690010, 21051860, 21427837, 24660627, 20637030, 21824605
- FN1: PMID 20810141, 24615475, 19296545, 20832110, 23554307, 24222619
- CD34: PMID 21931196, 20412690, 22107808, 24068682, 22484557, 20403881
- SMAD9: PMID 22876112, 21555266, 22624557, 24507685, 23856441
- KRT10: PMID 21801871, 21548135, 21427837, 22950429, 22199247, 22938006
- HERC2: PMID 21895963, 21895963, 21895963, 20403881, 24462364
- PPARG: PMID 22469108, 20304481, 22188481, 20514453, 20446523, 23840780
- NES: PMID 21321934, 21324403, 20415529, 24332013, 23137310, 21503585
- RUNX1: PMID 24039608, 22295105, 20970160, 20970160, 22573479, 22573479
- OXSM: PMID 24976620, 19693543, 20846515, 22370447, 22382594, 21731504
- POTEF: PMID 21966564, 21209862, 24760849, 24796807, 24471778, 20357207
- LAMB2: PMID 22767514, 21115608, 22892598, 24820027, 21471197, 20167606
- PCNA: PMID 22528472, 24985206, 22674854, 21129174, 20607601, 21067268
- LARGE1: PMID 22589276, 21533062, 22238358, 21203384, 21628317, 22270369
- VCAM1: PMID 20201059, 22671924, 21679870, 22941965, 19712679
- ARTN: PMID 22993437, 22993437, 21753712, 20018220, 22289219, 23718072
- LAMA3: PMID 21979816, 21573221, 23076207, 20881434, 21357940, 21617852
- S100A1: PMID 23528562, 20716761, 22297071, 20136524, 20453229, 20831746
- TACR2 (tachykinin receptor 2): PMID 21850243, 21850243, 24581269, 24668461, 24357195, 20189263
- NGF: PMID 20551511, 18499304, 21629045, 20082421, 23979402, 21096373
- PKHD1: PMID 23097114, 23097114, 20017109, 20017109, 20017109
- ICAM1 (intercellular adhesion molecule 1): PMID 20412690, 22395814, 20219678, 22792239, 21679870, 22941965
- DSG1: PMID 21824605, 21507016, 21679870, 20713186, 24849508, 24849508
- TNF: PMID 21499907, 20143393, 22534744, 20307265, 20876525, 20876525
- ETFB (electron transfer flavoprotein subunit beta): PMID 24804164, 24804164, 20922408, 23029547, 20934974
- CDKN2A (cyclin dependent kinase inhibitor 2A): PMID 22340596, 21360024, 21819702, 22863036, 20943765, 23508046
- CXXC1 (CXXC finger protein 1): PMID 22922013, 22897585, 22692550, 22423049, 21898404, 22664173
- MYOG: PMID 22791687, 20304648, 24009313, 24985206, 23976945, 24622730
- ADRA1A: PMID 20033213, 20544910, 20020739, 20598296, 20048158, 20657839
- CDC42: PMID 22031290, 20298788, 19864299, 20971525, 20164359, 22896570
- HADHA (hydroxyacyl-CoA dehydrogenase trifunctional multienzyme complex subunit alpha): PMID 22692729, 22692729, 22484915, 24790011, 21391228, 21391228
- VWF: PMID 21112080, 21850243, 19592034, 25003117, 22277754, 21984914
- MMP7: PMID 24048760, 23290756, 23290756, 24517414, 22863036
- TFE3: PMID 21818952, 21866211, 21499324, 24255036, 20181947, 24280762
- TSC1: PMID 22101175, 23037150, 23483249, 20307265, 20338664, 20816178
- ITGA2: PMID 20403098, 23859989, 24086246, 24086246, 24564203
- MMP10: PMID 24915008, 19828126, 19828126, 24255036, 24885595
- LAMA2: PMID 20207543, 21922472, 24957499, 21652631, 22322301, 22006699
- PLAT: PMID 20175210, 20450255, 21075828, 24117907, 21895804
- CD151: PMID 22201679, 22986527, 24530578, 22843693, 23911822, 22495828
- INS: PMID 23606058, 21103634, 22902301, 22868491, 22919367, 20624296
- KIT: PMID 22188481, 20453229, 24425595, 24817939, 22637532, 22289219
- ACSM3 (acyl-CoA synthetase medium chain family member 3): PMID 24120016, 22257159, 22751010, 23991217, 24212136, 22964639
- PLAU (plasminogen activator, urokinase): PMID 20446523, 22735929, 20450255, 22182744, 21075828, 24646140
- THY1 (Thy-1 cell surface antigen): PMID 21166769, 21166769, 22199247, 22404228, 23693126
- OPTN: PMID 21858073, 23187823, 22637532, 19995941, 21961807, 23290756
- CD177: PMID 20432448, 21249134, 21040730, 24416454, 23042000, 20816178
- ESR1: PMID 22253831, 20398004, 22937574, 22648746, 22427740, 22207555
- CD44: PMID 23468987, 21115608, 23908589, 23352042, 22410250, 19800000
- BCAT1: PMID 21858073, 21858073, 24036115, 20092464, 20566895, 23212518
- HBA1: PMID 19889153, 22188481, 21148739, 23963073, 25020603, 21668477
- GPX1: PMID 22052067, 22475144, 20969856, 24743161, 22941492, 22967666
- NID1: PMID 21084308, 23300850, 20336756, 19829017, 23948589, 19766719
- LGALS2: PMID 24103776, 23047680, 24049657, 19686089, 21334452, 22216245
- PGP: PMID 22520808, 24650889, 20332636, 20403881, 23659741
- REG3A: PMID 22404228, 23718072, 21858682, 21858682, 22738377
- GGH: PMID 22823393, 20940259, 19948213, 20134187, 21952682, 24015271
- EGFR: PMID 20682445, 24048760, 20695903, 22546478, 21819702, 23554135
- MMP3: PMID 20185935, 23509775, 24970041, 23660532, 23660532, 23554135
- SLC7A1: PMID 23047104, 22052067, 21425374, 25101153, 19556978
- DAG1: PMID 19739104, 21192954, 22770978, 21484268, 21484268, 24206164
- VTN: PMID 22169822, 22034857, 24641164, 24724052, 22973102, 24044751
- SPARC: PMID 21949685, 23949948, 23599341, 24531545, 22382594, 21986284
- COL4A3 (collagen type IV alpha 3 chain): PMID 19693543, 22958488, 22683419, 23236390, 23911822
- CDT1: PMID 22528789, 24840404, 22684283, 21391228, 21391228, 24051699
- PDSS2: PMID 21192954, 23282144, 21938681, 24096570, 23951345, 19924636
- SHBG: PMID 19748550, 24740810, 24740810, 22547569, 24892637
- KRT7: PMID 24926311, 23261930, 20568020, 22904129, 20934974, 20934974
- ENO1: PMID 24377822, 20187448, 20806049, 20701774, 23659741
- MMP1: PMID 24929066, 19954229, 23253177, 23111328, 20015200, 22169305
- LAMB1: PMID 21499907, 20023380, 21876163, 23360524, 24359594
- CD4 (CD4 molecule): PMID 24691446, 22868491, 20536577, 19948213, 21952682, 24271041
- ABCA1: PMID 23069681, 22522482, 21508095, 21803177, 20556404, 19998339
- IL6 (interleukin 6): PMID 20884819, 22534744, 24737488, 23874627, 24439165, 21092402
- MTOR (mechanistic target of rapamycin kinase): PMID 21753185, 22782340, 22246604, 20956938, 21452015, 22158625
- CXCL12: PMID 20682445, 22823393, 21921288, 21921288, 24581269, 24668461
- LIF: PMID 22735929, 24647106, 20837108, 23290695, 23016266
- CKAP4 (cytoskeleton associated protein 4): PMID 23145174, 22807349, 20195877, 22199247, 23028944, 21912906
- STAT3: PMID 22238358, 22897585, 23693126, 23756710, 24084642, 22614117
- TLR4: PMID 21919033, 20943051, 21850221, 24108867, 22467443, 22573479
- MMRN1: PMID 22876971, 22009572, 21387145, 23900596, 21983115, 25063144
- FGF13: PMID 24343430, 22735929, 20226520, 21753712, 23963073, 21525352
- ALB: PMID 21887386, 20082421, 24420414, 21876163, 20472284, 19494481
- CSF2: PMID 21573221, 23029085, 23076207, 20881434, 23560698, 21357940
- GFAP: PMID 22475395, 20716761, 21629045, 21247946, 23701962, 24696300
- EPHB2: PMID 24859004, 24788823, 22266188, 22421359, 24332981, 21159820
- BEST1: PMID 24820070, 22770978, 24393714, 21865464, 23282144, 23504560
- SERPINB2: PMID 23116564, 23599341, 24256566, 20648635, 24885595, 22803438
- LAMB3: PMID 23483249, 21573221, 23076207, 23861776, 20881434, 21357940
- CDH5: PMID 25020603, 24860089, 21212411, 24238220, 23723042
- MYC (MYC proto-oncogene, bHLH transcription factor): PMID 23312883, 20101459, 19372056, 24205356, 20607601, 24051699
- PXDN: PMID 23715271, 20566368, 23109907, 24291802, 22161830, 23482612
- NID2: PMID 19530222, 21672074, 23211522, 22382594, 23263623, 24256566
- SNRPN: PMID 22810847, 22810847, 25003117, 24036238, 23717689, 23659741
- CDH2: PMID 21282335, 22923691, 20358107, 21412939, 22311705, 22027433
- AURKB: PMID 22179604, 22179604, 21849984, 24915008, 22246604, 23528847
- ACOX2: PMID 20063418, 24219628, 23603155, 20930124, 22791687, 22441714
- TRAPPC9: PMID 24685986, 22547081, 19758317, 23598868, 21055347, 22995321
- CAV3: PMID 21508095, 22674854, 22674854, 22683701, 22334167
- SDC4: PMID 22645300, 23338211, 22872317, 22351752, 20181947
- CNTF: PMID 21397941, 20446523, 23122676, 21749203, 22325251, 23693126
- TUBE1: PMID 23184463, 21249134, 22677609, 24777405, 21321942, 23327880
- ELP1: PMID 20174633, 20671422, 20671422, 21559466, 21559466
- FKTN: PMID 21317159, 22270369, 24722207, 21979053, 21979053, 21862561
- ATP1A3: PMID 20415529, 24416454, 21067268, 22609936, 22334167
- IL3: PMID 20842531, 23727982, 20940259, 22637532, 22637532, 22736941
- BCL2: PMID 23515105, 23056594, 24734552, 24840404, 19716769, 21199860
- MXD3: PMID 21555266, 20167606, 21444256, 23201826, 24827625, 24507685
- MAPK3: PMID 23077670, 24265135, 23056443, 21803177, 22644815, 22782340
- PLEC (plectin): PMID 24696300, 23029085, 24480854, 20637030, 24726610, 20597647
- ST14: PMID 20855298, 23673270, 23673270, 23248048, 23248048, 23248048
- PRSS3: PMID 25020603, 20837108, 22102566, 21298098, 23290695, 20597647
- POLD4: PMID 23238518, 21884701, 24832798, 20723595, 24255036, 19712679
- KRT19: PMID 23080021, 22199247, 22632390, 21943389, 22766242, 23829659
- AKR1B1: PMID 21310825, 22423049, 24840404, 22648746, 22547569, 21616181
- MET: PMID 24268630, 21818952, 21134486, 21866211, 24051699, 20934974
- POMGNT2: PMID 22589276, 20816177, 21203384, 21628317, 22715095, 24709677
- DSG3: PMID 22326752, 23441125, 21824605, 19886889, 20713186, 24849508
- F3: PMID 23713012, 20930391, 20015200, 19712679, 19556978
- KRT8: PMID 24516112, 24516112, 20016961, 24205356, 20568020, 22863036
- VEGFA: PMID 24929066, 20704556, 21928073, 20673026, 23347834, 21629045
- DES: PMID 21919950, 22671283, 23731061, 20453229, 21818952, 24228508
- F9: PMID 24450402, 24687948, 22910436, 20855298, 20796202, 20522975
- TP53: PMID 22892598, 22892598, 23056594, 20526273, 22528789, 23028944
- GCK: PMID 20015544, 22904129, 22904129, 23254686, 21172841
- ACKR5: PMID 21444256, 21092402, 24782629, 22475144, 22129969, 24741197
- CYREN: PMID 21928073, 24534542, 21953594, 23365711, 20820001, 24604798
- NEUROD1: PMID 20156561, 19907020, 20552257, 20556798, 19864299, 24032283
- DCN: PMID 23562590, 21595544, 20854215, 22052862, 22879413, 20163680
- MMP2: PMID 20571538, 21854211, 22258034, 20417555, 23509775, 22235782
- ROCK1: PMID 25077932, 22206081, 20307265, 20383168, 20179298, 20163680
- NGFR: PMID 20831746, 20806049, 21205456, 22732361, 21862871, 23659741
- CSPG4 (chondroitin sulfate proteoglycan 4): PMID 23157423, 21086140, 21132369, 20053907, 20053907, 21490201
- CCN2: PMID 22455887, 23207149, 24228508, 23332931, 23155386, 23116564
- ACHE: PMID 22570738, 22051349, 22205389, 21766463, 23850873, 24084642
- TRAF3: PMID 20643478, 21980129, 22546478, 22295105, 20616019, 24849508
- EDN1: PMID 19829016, 19829016, 24015271, 22609936, 22609936
- DIANPH: PMID 21605637, 21878005, 19864299, 23238478, 20804623, 23161552
- APP: PMID 23691241, 24036883, 21044172, 24014093, 21862871, 21862871
- MMP24: PMID 20398688, 20922142, 21240356, 24970041, 22376935, 23914330
- ITGB1: PMID 22430151, 20647375, 23691241, 24036883, 20415529, 19940135
- NLK (nemo like kinase): PMID 21672074, 22052862, 19954229, 21132369, 19737070, 20667089
- DDR2: PMID 20358107, 21427837, 23374253, 23137310, 23137310, 20412690
- OCLN (occludin): PMID 23152408, 22787045, 22787045, 21824605, 22684283, 24351717
- AQP4 (aquaporin 4): PMID 24583950, 21408176, 21408176, 23469955, 21283711, 20617879
- PRDX2 (peroxiredoxin 2): PMID 23088840, 20020739, 23230060, 23145988, 23145988, 21040730
- BDNF-AS (BDNF antisense RNA): PMID 22906605, 21529937, 22897220, 20136524, 23122676, 20018220
- LAMA1: PMID 22274713, 24526906, 21983115, 20048158, 24720953, 24564203
- MMP9: PMID 20385938, 22182603, 22182603, 20033829, 20033829, 20218972
- ITGA5: PMID 19889961, 19995941, 20226447, 19822142, 24086246, 24564203
- TIMP2: PMID 21905976, 22169305, 22995321, 22495609, 21986284, 21986284
- COL17A1: PMID 23029085, 24505282, 22924407, 21357940, 24734947, 19906045
- PAX7: PMID 23606058, 24219628, 20930124, 22253772, 19853598, 24009313
- PTK2: PMID 20067997, 20598296, 20493807, 24788823, 22449702, 20971525
- RUNX2: PMID 21490918, 21051860, 22326753, 21838832, 23223222, 24256566
- PLG: PMID 20175210, 23193358, 22298005, 20450255, 20450255, 22802342
- IGFBP1: PMID 21266309, 20618884, 24405888, 21912906, 24722207, 20127733
- AWAT2: PMID 21548726, 23727263, 22771459, 20619656, 21824826, 21086140
- THBS1: PMID 21595544, 20631908, 20631908, 20354994, 20091789, 20091789
- LAMA5: PMID 21915268, 22666383, 23755407, 23755407, 20150535, 24002891
- RNASEH2A: PMID 22159078, 22159078, 22159078, 20518731, 21167407, 20425121
- PDGFRB: PMID 23201012, 22472177, 25077029, 21499324, 22738377
- TNC: PMID 22415307, 22127770, 22575259, 24028346, 23701962, 22897585
- SMAD2 (SMAD family member 2): PMID 21555266, 24291802, 24720953, 22522482, 23983032, 23717689
- SLC22A3: PMID 24268252, 22153870, 23728800, 24167316, 21637366, 22037576
- ITGA6: PMID 24319667, 20432448, 19247993, 20452311, 20403098, 21977812
- SDC1: PMID 23088840, 20020739, 20598296, 20526273, 23949948, 24850085
- RAC1: PMID 21906945, 22101459, 20298788, 20971525, 20860838, 20338664
- FKRP: PMID 21900571, 21224063, 21224063, 21317159, 21317159, 23800702
- ERBB2: PMID 20695903, 20860838, 21880726, 20851879, 23254686, 20181947
- MMP14: PMID 22258034, 23862019, 22431918, 21667311, 23300891, 23360524
- PRRT2: PMID 22257159, 22364697, 24265135, 20164359, 23063429, 22302985
- VCL (vinculin): PMID 23595642, 24471778, 22528472, 24291462, 23598868, 24785228
- CLDN7: PMID 22297071, 20403881, 23845748, 22467443, 22573479
- IL10: PMID 20408980, 21319274, 20807596, 20964870, 20964870, 24743161
- SLC25A20: PMID 24931765, 19530222, 19953582, 22132688, 21849984, 24269215
- ACP2 (acid phosphatase 2, lysosomal): PMID 24621314, 20819124, 21092813, 20667089, 22811573, 22811573
- GJA1 (gap junction protein alpha 1): PMID 21177835, 20837913, 23441125, 24371124, 22150760, 22484557
